Organism: Homo sapiens
Source: Harmonizome dataset TISSUES Text-mining Tissue Protein Expression Evidence Scores
Set type: tissue
Association: protein-tissue associations from automated text-mining of biomedical literature
Measurement: association by text-mining

Genes (24):
HSPB2 BEND3 ARSB HSPB8 TMSB10 CRYAB LDLR DAD1 ITGB4 PNPLA2 APP GPI ITGA5 HTT AGER IGFBP2 F8 IAPP VWF KNG1 SCARB2 CD36 EDN1 SCARB1

Set: cerebrovascular cell
A cell of the vascular system and blood supply of the brain. (BRENDA Tissue and Enzyme Source Ontology, BTO_0005318)
